Transcription factor: XBP1 (X-box binding protein 1)
Species: Homo sapiens
Database: ChEA3 tissue library, all tissues
Content: genes co-expressed with the factor in samples of this tissue

Co-expressed genes (300):
STARD10, FOXA1, ESR1, SPDEF, TFF1, SMARCD2, ESRP2, GATA3, TRIM37, HOXC13, CDH1, GRHL2, CYB561, ZBTB42, NHERF1, AKT1, EPN3, MYO5C, ALDH3B2, SLC39A6, HID1, ERGIC1, CREB3L4, MLPH, KRT8,
PSMD6, APH1A, CERS2, SLC9A2, ERBB3, NCOA3, TBC1D9, CORO1B, CLDN4, TTC39A, NHSL3, RPS6KB1, ZNF217, TJP3, GREB1, CANT1, CPT1A, CCNP, CSDE1, MCCC2, AC099535.4, SSH3, H2AJ, ANXA9, BCAS3,
CLDN3, PLEKHF2, HOXC11, KRT19, ST14, KRT18, TMEM64, DNPEP, FKBP4, TFF3, SYNGR2, SPTSSB, RAB1B, ACTG1P14, RAB25, GFRA1, HSPB1, USP32, CTD-2313D3.1, AP1M2, PTPA, SPINT1, HIPK1, TRPS1, SACK1H,
PREX1, RHOB, LRATD2, MBTPS1, IGSF3, CENPB, THEM6, RPS2P5, LLGL2, GNB2, TSPAN13, SH3GLB2, BICDL2, PRMT6, SEC16A, BLTP2, NHERF2, MTCO1P42, TMEM164, PLXNB2, PRSS22, CLTC, BRIP1, MUC1, SULF2,
ATP2C2, IRX5, PRLR, P4HB, CGN, TBX2, PRR15L, TSKU, CDC42BPG, IQANK1, ZG16B, TMED9, RGL2, PROM2, GALNT6, ELF3, JPT2, APPBP2, SPINT2, PPM1D, AGR3, ELAPOR1, ELMO3, EMP2, CLDN7,
DEGS2, TMC4, STC2, C9orf152, SEC61A1, SLC2A4RG, VANGL1, BCAM, HDGF, GSE1, RPS2P7, NPEPL1, ZNF664, RP11-40A7.2, ATP6AP1, RUSF1, VPS37C, ARRDC1, SOWAHB, AGR2, MAPKAPK2, DDR1, TRAF7, ADAM15, CELSR1,
CDS1, EEIG1, NECTIN2, TSPAN15, ACTBP2, TXNDC11, TMBIM6, GRINA, SLC1A5, SCUBE2, COPG1, PWWP2B, FAM120A, TMED2, NRAS, PGR, RHPN1, GALNT3, F11R, RPN1, JUP, UBE2Z, CDC50B, SLC39A7, WWP1,
NUMA1, PTPRF, PPP1R16A, TC2N, FXYD3, LA16C-3G11.7, PFKL, CUEDC1, HDLBP, ADCY6, REPIN1, SURF4, PPDPF, EFHD1, PIEZO1, SEMA3C, SEPHS2, RBBP8NL, PRSS8, HMG20B, TACSTD2, ARF3, IL17RC, MOGS, SLC25A10,
G6PD, CACNA1H, GPR160, ENSA, DOK7, CAPN9, UBL3, SLC27A2, TMED3, KCTD3, PLEKHS1, SLC19A2, ARHGEF16, INPPL1, EPCAM, LSR, AP1B1, RHOXF1P3, AP1S1, ZNF768, ARFGEF2, SYTL2, TXNDC5, SPR, IGKV3-20,
SLC37A1, KREMEN2, CCDC47, GFUS, SLC44A4, MAL2, SEMA3F, CAPN1, SAPCD2, TM9SF3, MAF1, TPT1, TRAF4, JCHAIN, IRX3, EEF1D, TBC1D9B, RARA, UPF1, LURAP1L, GOLPH3, MAZ, ABCC11, TSPAN1, MYO5B,
SCNN1B, GAK, MYH14, MSX2, ESRP1, RAD23B, EPHB4, INO80B-WBP1, DERL1, SLC7A2, PCNX3, SRPRA, WASHC5, CNOT12, CCDC78, IGKV1-5, RP11-468E2.1, CTDSP1, TPD52L1, IGHV3-74, ZNF703, PRR15, IGKV3-11, TMPRSS13, IGKC,
BAMBI, PKP3, CNNM4, IGLV1-51, EPS8L2, IGHV3-23, CACNG4, SLC25A6, IGKV1D-39, EIF3C, ADIPOR2, EIF3B, NBPF4, RTN4RL1, ANKRD52, GANAB, TMEM132A, NELFCD, EIF4G1, CLDN9, IL20, DYNC2I2, IGHV3-7, HEATR6, N4BP3
